# RNA NAD-cap (NMN-forming) hydrolase activity

Organism: Arabidopsis thaliana
Source: Gene Ontology annotations
Aspect: molecular function
Evidence codes: IEA electronic annotation; ISS sequence or structural similarity

Catalysis of the reaction: a 5'-end NAD+-phospho-ribonucleoside in mRNA + H2O = a 5'-end phospho-adenosine-phospho-ribonucleoside in mRNA + beta-nicotinamide D-ribonucleotide + 2 H+.

Genes annotated directly (1):
- NUDX19 (nudix hydrolase homolog 19): enables, ISS; IEA

Identifier: GO:0110153
Parent terms: is a pyrophosphatase activity; is a catalytic activity, acting on RNA
